Organism: Aspergillus nidulans FGSC A4
Source: Gene Ontology annotations
Aspect: biological process
Evidence codes: IMP mutant phenotype

Genes annotated directly (1):
- ANIA_07041 (protein msbA): acts upstream of or within, IMP PMID:25294314

Further genes annotated to more specific terms (2):
ste20, ANIA_03424

GO term: filamentous growth of a population of unicellular organisms
The process in which a group of unicellular organisms grow in a threadlike, filamentous shape.
Identifier: GO:0044182
Parent terms: is a filamentous growth
Child terms with annotated genes: growth of unicellular organism as a thread of attached cells (2)
